Organism: Arabidopsis thaliana
Source: AGRIS AtRegNet (part 1 of 4)

DAP-seq targets, PMID 27203113 (10889):
3BETAHSD/D1, 3BETAHSD/D2, 4CL1, 4CL2, 4CL3, 4CL5, 4CL8, 5-FCL, 5PTASE11, A/N-InvB, A/N-InvC, A/N-InvD, AAC1, AACT1, AAE12, AAE15, AAE16, AAE17, AAE3, AAP1, AAP3, AAP5, AAP7, AAPT1, AAPT2,
AAR3, AARE, AATP1, ABA2, ABA4, ABC1, ABCA11, ABCA4, ABCA9, ABCB1, ABCB11, ABCB12, ABCB15, ABCB19, ABCB2, ABCB22, ABCB25, ABCB27, ABCB28, ABCB9, ABCC1, ABCC11, ABCC12, ABCC13, ABCC14,
ABCC2, ABCC3, ABCC4, ABCC5, ABCC8, ABCD1, ABCF1, ABCG1, ABCG10, ABCG11, ABCG12, ABCG13, ABCG21, ABCG22, ABCG24, ABCG25, ABCG3, ABCG34, ABCG38, ABCG41, ABCG5, ABCG8, ABCG9, ABCI11, ABCI14,
ABCI20, ABF1, ABF3, ABF4, ABI1, ABI2, ABI3, ABIL2, ABO3, ABO5, ABS2, ACA1, ACA10, ACA2, ACA4, ACA8, ACBP1, ACBP3, ACD2, ACD5, ACD6, ACHT3, ACHT5, ACI1, ACL,
ACLA-1, ACLB-1, ACO1, ACO2, ACO3, ACP2, ACR1, ACR10, ACR11, ACR4, ACR5, ACR7, ACR8, ACS10, ACS11, ACS5, ACS7, ACS8, ACS9, ACT11, ACT7, ACT8, ACT9, ACYB-2, ADA2A,
ADAP, ADC2, ADF1, ADF5, ADG1, ADK1, ADNT1, ADR1, ADR1-L2, ADS1, ADS2, ADSS, ADT4, AER, AFB4, AFH1, AFO, AFP1, AFP2, AFP3, AG, AGAL1, AGB1, AGC2-1, AGD1,
AGD13, AGD2, AGD6, AGD9, AGF1, AGF2, AGG2, AGG3, AGL104, AGL12, AGL15, AGL16, AGL18, AGL20, AGL21, AGL23, AGL24, AGL33, AGL34, AGL36, AGL39, AGL42, AGL44, AGL46, AGL53,
AGL56, AGL57, AGL6, AGL62, AGL65, AGL66, AGL71, AGL79, AGL8, AGL82, AGL83, AGL86, AGL87, AGL90, AGL94, AGL95, AGO10, AGO3, AGO4, AGO5, AGO6, AGP10, AGP12, AGP15, AGP2,
AGP20, AGP21, AGP23, AGP24, AGP25, AGP26, AGP27, AGP31, AGP4, AGP5, AGP6, AGP7, AGP9, AGT3, AHBP-1B, AHG1, AHL1, AHL18, AHL19, AHL22, AHP3, AIF1, AIG2, AIL5, AIL6,
AIL7, AILP1, AIM1, AIR1, AIR3, AIRP1, AIRP2, AK-HSDH II, AKINBETA1, AL1, AL4, AL5, AL6, AL7, AlaAT1, ALB3, ALD1, ALDH10A8, ALDH2B4, ALDH2B7, ALDH3H1, ALDH6B2, ALE1, ALE2, ALG10,
ALL1, ALMT9, ALN, ALPHA DOX2, alpha-ADR, ALPHA-SNAP1, ALPHA-VPE, ALY1, ALY3, AMS, AMSH1, AMT1;2, AMY1, AMY3, AN3, ANAC026, ANAC087, ANL2, ANNAT2, ANNAT4, ANNAT7, ANT, ANT1, ANX2, AO,
AO1, AOC2, AOC3, AOP2, AOP3, AOS, AOX1A, AP1, AP2, AP3, AP4.3A, APC2, APC3, APC8, APD1, APG7, APG8A, APK, APK1A, APK2B, APK3, APL, APM1, APO1, APO4,
APR1, APR2, APRL6, APRL7, APRR2, APRR6, APS2, APT1, APT3, APT4, APY2, AR401, AR791, ARA-2, ARA12, ARA6, ARAB-1, ARABIDILLO-2, ARAC9, ARAD1, ARASP, ARC5, ARCK1, AREB3, ARF1,
ARF10, ARF11, ARF12, ARF16, ARF17, ARF18, ARF19, ARF2, ARF20, ARF3, ARF4, ARF9, ARFA1B, ARFB1A, ARFB1C, ARG1, ARGAH1, ARGAH2, ARI12, ARI15, ARI5, ARI6, ARIA, ARK2, ARK3,
ARL, ARL2, ARO1, ARO4, ARP1, ARP4, ARP4A, ARPC1A, ARPC4, ARR11, ARR15, ARR3, ARR4, ARR6, ARR7, ARR9, ArRABA1h, ARV1, ARV2, AS1, AS2, ASA1, ASD2, ASE2, ASF1B,
ASG1, ASG4, ASG8, ASHH1, ASL1, ASL15, ASL5, ASML2, ASP2, ASPG1, AST56, AST91, ASY3, AT-HSFB2B, AT-IE, AT-P4H-1, At17.1, AT1G01115, AT1G01250, AT1G01320, AT1G01390, AT1G01490, AT1G01500, AT1G01630, AT1G01830,
AT1G01840, AT1G01930, AT1G02020, AT1G02074, AT1G02080, AT1G02110, AT1G02210, AT1G02260, AT1G02290, AT1G02360, AT1G02370, AT1G02380, AT1G02391, AT1G02460, AT1G02470, AT1G02490, AT1G02600, AT1G02610, AT1G02630, AT1G02650, AT1G02660, AT1G02710, AT1G02750, AT1G02810, AT1G02890,
AT1G02990, AT1G03020, AT1G03040, AT1G03180, AT1G03200, AT1G03220, AT1G03240, AT1G03270, AT1G03280, AT1G03320, AT1G03365, AT1G03440, AT1G03457, AT1G03590, AT1G03720, AT1G03820, AT1G03830, AT1G03920, AT1G04000, AT1G04030, AT1G04040, AT1G04171, AT1G04290, AT1G04300, AT1G04330,
AT1G04340, AT1G04360, AT1G04430, AT1G04445, AT1G04570, AT1G04670, AT1G04684, AT1G04790, AT1G04800, AT1G04880, AT1G04985, AT1G04990, AT1G05060, AT1G05120, AT1G05205, AT1G05240, AT1G05310, AT1G05370, AT1G05380, AT1G05430, AT1G05520, AT1G05540, AT1G05577, AT1G05640, AT1G05650,
AT1G05675, AT1G05710, AT1G05780, AT1G05785, AT1G05805, AT1G05894, AT1G05910, AT1G05920, AT1G05950, AT1G06020, AT1G06060, AT1G06137, AT1G06148, AT1G06170, AT1G06200, AT1G06330, AT1G06340, AT1G06360, AT1G06420, AT1G06450, AT1G06475, AT1G06690, AT1G06810, AT1G06840, AT1G06880,
AT1G06890, AT1G06980, AT1G07100, AT1G07128, AT1G07135, AT1G07170, AT1G07200, AT1G07210, AT1G07220, AT1G07280, AT1G07300, AT1G07440, AT1G07470, AT1G07473, AT1G07480, AT1G07520, AT1G07550, AT1G07650, AT1G07690, AT1G07710, AT1G07750, AT1G07760, AT1G07850, AT1G07990, AT1G08050,
AT1G08165, AT1G08270, AT1G08315, AT1G08350, AT1G08710, AT1G08890, AT1G08910, AT1G09010, AT1G09040, AT1G09050, AT1G09110, AT1G09170, AT1G09195, AT1G09200, AT1G09250, AT1G09280, AT1G09290, AT1G09320, AT1G09400, AT1G09410, AT1G09460, AT1G09470, AT1G09510, AT1G09550, AT1G09575,
AT1G09580, AT1G09625, AT1G09812, AT1G09880, AT1G09932, AT1G09980, AT1G10020, AT1G10095, AT1G10120, AT1G10220, AT1G10260, AT1G10300, AT1G10385, AT1G10410, AT1G10455, AT1G10610, AT1G10640, AT1G10650, AT1G10652, AT1G10682, AT1G10690, AT1G10740, AT1G10747, AT1G10750, AT1G10780,
AT1G10790, AT1G10820, AT1G10850, AT1G10890, AT1G10900, AT1G11030, AT1G11070, AT1G11090, AT1G11112, AT1G11120, AT1G11125, AT1G11160, AT1G11170, AT1G11175, AT1G11185, AT1G11210, AT1G11220, AT1G11230, AT1G11362, AT1G11380, AT1G11660, AT1G11670, AT1G11700, AT1G11730, AT1G11820,
AT1G11915, AT1G11930, AT1G11940, AT1G11960, AT1G12015, AT1G12050, AT1G12070, AT1G12080, AT1G12100, AT1G12120, AT1G12170, AT1G12180, AT1G12190, AT1G12330, AT1G12380, AT1G12423, AT1G12440, AT1G12490, AT1G12500, AT1G12630, AT1G12672, AT1G12720, AT1G12790, AT1G12805, AT1G12930,
AT1G12938, AT1G13000, AT1G13195, AT1G13200, AT1G13230, AT1G13310, AT1G13360, AT1G13370, AT1G13380, AT1G13390, AT1G13470, AT1G13485, AT1G13570, AT1G13605, AT1G13607, AT1G13635, AT1G13760, AT1G13820, AT1G13920, AT1G13930, AT1G13940, AT1G13970, AT1G14010, AT1G14040, AT1G14048,
AT1G14130, AT1G14180, AT1G14250, AT1G14260, AT1G14340, AT1G14345, AT1G14455, AT1G14460, AT1G14480, AT1G14518, AT1G14580, AT1G14630, AT1G14640, AT1G14686, AT1G14688, AT1G14710, AT1G14755, AT1G14820, AT1G14910, AT1G14930, AT1G14990, AT1G15090, AT1G15130, AT1G15190, AT1G15290,
AT1G15320, AT1G15330, AT1G15370, AT1G15430, AT1G15450, AT1G15560, AT1G15650, AT1G15670, AT1G15740, AT1G15757, AT1G15760, AT1G15772, AT1G15840, AT1G15860, AT1G16000, AT1G16310, AT1G16500, AT1G16520, AT1G16630, AT1G16640, AT1G16670, AT1G16680, AT1G16750, AT1G16790, AT1G16825,
AT1G16940, AT1G16960, AT1G17090, AT1G17150, AT1G17200, AT1G17330, AT1G17340, AT1G17345, AT1G17390, AT1G17500, AT1G17640, AT1G17665, AT1G17680, AT1G17780, AT1G17830, AT1G17910, AT1G17930, AT1G17940, AT1G18070, AT1G18090, AT1G18130, AT1G18210, AT1G18290, AT1G18410, AT1G18460,
AT1G18470, AT1G18610, AT1G18660, AT1G18700, AT1G18720, AT1G18770, AT1G18810, AT1G18871, AT1G18900, AT1G18950, AT1G19000, AT1G19010, AT1G19025, AT1G19040, AT1G19160, AT1G19230, AT1G19320, AT1G19370, AT1G19420, AT1G19430, AT1G19500, AT1G19530, AT1G19540, AT1G19560, AT1G19600,
AT1G19620, AT1G19690, AT1G19830, AT1G19835, AT1G19840, AT1G19880, AT1G20015, AT1G20100, AT1G20132, AT1G20135, AT1G20220, AT1G20240, AT1G20300, AT1G20360, AT1G20380, AT1G20390, AT1G20470, AT1G20500, AT1G20530, AT1G20540, AT1G20550, AT1G20640, AT1G20690, AT1G20720, AT1G20735,
AT1G20760, AT1G20800, AT1G20820, AT1G20823, AT1G20910, AT1G20967, AT1G21000, AT1G21010, AT1G21060, AT1G21065, AT1G21090, AT1G21140, AT1G21150, AT1G21160, AT1G21300, AT1G21320, AT1G21327, AT1G21350, AT1G21440, AT1G21475, AT1G21490, AT1G21500, AT1G21520, AT1G21530, AT1G21560,
AT1G21660, AT1G21670, AT1G21738, AT1G21800, AT1G21810, AT1G21830, AT1G21835, AT1G21945, AT1G21960, AT1G21975, AT1G22010, AT1G22030, AT1G22040, AT1G22060, AT1G22065, AT1G22067, AT1G22080, AT1G22110, AT1G22120, AT1G22140, AT1G22160, AT1G22180, AT1G22230, AT1G22330, AT1G22410,
AT1G22420, AT1G22440, AT1G22480, AT1G22490, AT1G22570, AT1G22600, AT1G22700, AT1G22730, AT1G22767, AT1G22950, AT1G23000, AT1G23030, AT1G23040, AT1G23050, AT1G23070, AT1G23074, AT1G23130, AT1G23149, AT1G23150, AT1G23170, AT1G23201, AT1G23205, AT1G23250, AT1G23270, AT1G23340,
AT1G23350, AT1G23390, AT1G23440, AT1G23510, AT1G23530, AT1G23560, AT1G23620, AT1G23700, AT1G23910, AT1G23920, AT1G23940, AT1G23990, AT1G24000, AT1G24010, AT1G24030, AT1G24060, AT1G24068, AT1G24130, AT1G24160, AT1G24200, AT1G24210, AT1G24212, AT1G24300, AT1G24320, AT1G24388,
AT1G24420, AT1G24530, AT1G24640, AT1G24650, AT1G24735, AT1G24792, AT1G25230, AT1G25240, AT1G25300, AT1G25320, AT1G25370, AT1G25390, AT1G25472, AT1G25500, AT1G25530, AT1G25570, AT1G26190, AT1G26450, AT1G26540, AT1G26550, AT1G26558, AT1G26590, AT1G26610, AT1G26620, AT1G26680,
AT1G26710, AT1G26720, AT1G26730, AT1G26761, AT1G26762, AT1G26790, AT1G26798, AT1G26799, AT1G26850, AT1G26860, AT1G26921, AT1G26930, AT1G26940, AT1G26950, AT1G26970, AT1G27008, AT1G27020, AT1G27040, AT1G27050, AT1G27100, AT1G27135, AT1G27170, AT1G27190, AT1G27200, AT1G27210,
AT1G27220, AT1G27240, AT1G27250, AT1G27300, AT1G27430, AT1G27570, AT1G27580, AT1G27620, AT1G27640, AT1G27660, AT1G27670, AT1G27690, AT1G27750, AT1G27752, AT1G27900, AT1G28002, AT1G28007, AT1G28020, AT1G28070, AT1G28080, AT1G28090, AT1G28100, AT1G28120, AT1G28135, AT1G28180,
AT1G28190, AT1G28280, AT1G28305, AT1G28306, AT1G28310, AT1G28390, AT1G28395, AT1G28400, AT1G28570, AT1G28630, AT1G28730, AT1G29000, AT1G29080, AT1G29090, AT1G29160, AT1G29190, AT1G29290, AT1G29310, AT1G29320, AT1G29520, AT1G29640, AT1G29650, AT1G29660, AT1G29730, AT1G29740,
AT1G29820, AT1G29840, AT1G29850, AT1G29950, AT1G29965, AT1G29980, AT1G30016, AT1G30030, AT1G30050, AT1G30060, AT1G30070, AT1G30080, AT1G30090, AT1G30250, AT1G30280, AT1G30282, AT1G30320, AT1G30340, AT1G30350, AT1G30430, AT1G30660, AT1G30740, AT1G30780, AT1G30820, AT1G30920,
AT1G30925, AT1G30930, AT1G30945, AT1G30960, AT1G31040, AT1G31050, AT1G31072, AT1G31163, AT1G31175, AT1G31210, AT1G31220, AT1G31250, AT1G31258, AT1G31310, AT1G31319, AT1G31355, AT1G31370, AT1G31380, AT1G31430, AT1G31440, AT1G31490, AT1G31520, AT1G31690, AT1G31772, AT1G31850,
AT1G31875, AT1G31910, AT1G31935, AT1G31940, AT1G31983, AT1G31990, AT1G32020, AT1G32030, AT1G32090, AT1G32110, AT1G32172, AT1G32190, AT1G32250, AT1G32280, AT1G32337, AT1G32360, AT1G32390, AT1G32415, AT1G32460, AT1G32470, AT1G32520, AT1G32570, AT1G32650, AT1G32670, AT1G32780,
AT1G32860, AT1G32920, AT1G32928, AT1G32930, AT1G33030, AT1G33055, AT1G33070, AT1G33080, AT1G33100, AT1G33110, AT1G33170, AT1G33200, AT1G33250, AT1G33260, AT1G33300, AT1G33330, AT1G33440, AT1G33470, AT1G33475, AT1G33480, AT1G33530, AT1G33607, AT1G33680, AT1G33700, AT1G33709,
AT1G33740, AT1G33770, AT1G33785, AT1G33790, AT1G33835, AT1G33840, AT1G33860, AT1G33880, AT1G33890, AT1G33900, AT1G33930, AT1G33950, AT1G34060, AT1G34150, AT1G34160, AT1G34250, AT1G34320, AT1G34360, AT1G34400, AT1G34405, AT1G34419, AT1G34440, AT1G34530, AT1G34575, AT1G34590,
AT1G34640, AT1G34660, AT1G34680, AT1G34740, AT1G34904, AT1G35143, AT1G35146, AT1G35170, AT1G35183, AT1G35190, AT1G35200, AT1G35210, AT1G35220, AT1G35270, AT1G35330, AT1G35333, AT1G35350, AT1G35450, AT1G35461, AT1G35480, AT1G35500, AT1G35510, AT1G35513, AT1G35570, AT1G35600,
AT1G35625, AT1G35630, AT1G35660, AT1G35745, AT1G35780, AT1G35840, AT1G35900, AT1G35950, AT1G35960, AT1G35980, AT1G36010, AT1G36020, AT1G36030, AT1G36035, AT1G36040, AT1G36060, AT1G36070, AT1G36078, AT1G36095, AT1G36100, AT1G36110, AT1G36140, AT1G36185, AT1G36190, AT1G36200,
AT1G36210, AT1G36230, AT1G36250, AT1G36280, AT1G36300, AT1G36310, AT1G36320, AT1G36350, AT1G36406, AT1G36420, AT1G36450, AT1G36480, AT1G36510, AT1G36580, AT1G36640, AT1G36650, AT1G36660, AT1G36670, AT1G36700, AT1G36730, AT1G36732, AT1G36880, AT1G36890, AT1G36920, AT1G36922,
AT1G36927, AT1G36933, AT1G36936, AT1G36940, AT1G36942, AT1G36950, AT1G36960, AT1G36980, AT1G36990, AT1G37036, AT1G37037, AT1G37038, AT1G37057, AT1G37113, AT1G37120, AT1G38149, AT1G38185, AT1G38416, AT1G40089, AT1G40470, AT1G41810, AT1G41840, AT1G41855, AT1G41860, AT1G41870,
AT1G42310, AT1G42350, AT1G42385, AT1G42390, AT1G42420, AT1G42430, AT1G42440, AT1G42450, AT1G42460, AT1G42470, AT1G42480, AT1G42520, AT1G42525, AT1G42570, AT1G42700, AT1G42703, AT1G42710, AT1G42852, AT1G42888, AT1G42924, AT1G43000, AT1G43020, AT1G43030, AT1G43040, AT1G43060,
AT1G43150, AT1G43171, AT1G43260, AT1G43270, AT1G43300, AT1G43310, AT1G43330, AT1G43387, AT1G43610, AT1G43624, AT1G43665, AT1G43667, AT1G43675, AT1G43680, AT1G43690, AT1G43715, AT1G43723, AT1G43730, AT1G43777, AT1G43810, AT1G43820, AT1G43883, AT1G43897, AT1G43910, AT1G43940,
AT1G43980, AT1G44000, AT1G44010, AT1G44020, AT1G44030, AT1G44075, AT1G44120, AT1G44150, AT1G44160, AT1G44191, AT1G44224, AT1G44542, AT1G44608, AT1G44641, AT1G44674, AT1G44740, AT1G44760, AT1G44780, AT1G44830, AT1G44890, AT1G44920, AT1G44990, AT1G45010, AT1G45150, AT1G45160,
AT1G45180, AT1G45207, AT1G45231, AT1G45332, AT1G45688, AT1G46192, AT1G46552, AT1G46840, AT1G47317, AT1G47330, AT1G47340, AT1G47360, AT1G47370, AT1G47395, AT1G47400, AT1G47405, AT1G47410, AT1G47435, AT1G47460, AT1G47530, AT1G47570, AT1G47625, AT1G47655, AT1G47670, AT1G47690,
AT1G47740, AT1G47765, AT1G47780, AT1G47790, AT1G47810, AT1G47813, AT1G47860, AT1G47900, AT1G47910, AT1G47940, AT1G47980, AT1G48040, AT1G48080, AT1G48090, AT1G48100, AT1G48195, AT1G48210, AT1G48220, AT1G48290, AT1G48330, AT1G48360, AT1G48422, AT1G48530, AT1G48590, AT1G48598,
AT1G48610, AT1G48625, AT1G48650, AT1G48670, AT1G48730, AT1G48745, AT1G48750, AT1G48830, AT1G48870, AT1G48890, AT1G48900, AT1G48970, AT1G49000, AT1G49050, AT1G49110, AT1G49170, AT1G49200, AT1G49210, AT1G49220, AT1G49230, AT1G49250, AT1G49260, AT1G49310, AT1G49360, AT1G49370,
AT1G49420, AT1G49440, AT1G49470, AT1G49475, AT1G49560, AT1G49580, AT1G49590, AT1G49610, AT1G49790, AT1G49800, AT1G49850, AT1G49900, AT1G49930, AT1G49940, AT1G49990, AT1G50060, AT1G50080, AT1G50100, AT1G50110, AT1G50120, AT1G50130, AT1G50140, AT1G50325, AT1G50390, AT1G50410,
AT1G50450, AT1G50470, AT1G50570, AT1G50590, AT1G50630, AT1G50660, AT1G50670, AT1G50691, AT1G50730, AT1G50732, AT1G50750, AT1G50760, AT1G50880, AT1G50930, AT1G50970, AT1G50980, AT1G51000, AT1G51035, AT1G51050, AT1G51080, AT1G51130, AT1G51172, AT1G51175, AT1G51200, AT1G51240,
AT1G51300, AT1G51340, AT1G51350, AT1G51355, AT1G51410, AT1G51520, AT1G51538, AT1G51570, AT1G51610, AT1G51720, AT1G51750, AT1G51805, AT1G51810, AT1G51820, AT1G51830, AT1G51870, AT1G51930, AT1G51970, AT1G51980, AT1G52110, AT1G52140, AT1G52190, AT1G52211, AT1G52300, AT1G52320,
AT1G52342, AT1G52350, AT1G52415, AT1G52430, AT1G52560, AT1G52565, AT1G52600, AT1G52695, AT1G52696, AT1G52700, AT1G52710, AT1G52820, AT1G52825, AT1G52900, AT1G52950, AT1G52990, AT1G53023, AT1G53035, AT1G53039, AT1G53050, AT1G53060, AT1G53070, AT1G53163, AT1G53210, AT1G53220,
AT1G53282, AT1G53285, AT1G53330, AT1G53345, AT1G53366, AT1G53370, AT1G53380, AT1G53400, AT1G53410, AT1G53430, AT1G53560, AT1G53610, AT1G53625, AT1G53635, AT1G53660, AT1G53785, AT1G53860, AT1G53950, AT1G53980, AT1G54010, AT1G54020, AT1G54070, AT1G54095, AT1G54120, AT1G54200,
AT1G54240, AT1G54310, AT1G54410, AT1G54460, AT1G54575, AT1G54620, AT1G54660, AT1G54700, AT1G54775, AT1G54790, AT1G54820, AT1G54840, AT1G54860, AT1G54905, AT1G54950, AT1G54980, AT1G55100, AT1G55200, AT1G55210, AT1G55265, AT1G55360, AT1G55400, AT1G55475, AT1G55530, AT1G55550,
AT1G55615, AT1G55680, AT1G55690, AT1G55700, AT1G55710, AT1G55750, AT1G55800, AT1G55820, AT1G55840, AT1G55928, AT1G55950, AT1G55960, AT1G55964, AT1G56020, AT1G56210, AT1G56220, AT1G56230, AT1G56242, AT1G56390, AT1G56400, AT1G56418, AT1G56423, AT1G56460, AT1G56480, AT1G56500,
AT1G56530, AT1G56553, AT1G56610, AT1G56640, AT1G56660, AT1G56670, AT1G56700, AT1G57550, AT1G57610, AT1G57650, AT1G57670, AT1G57700, AT1G57710, AT1G57760, AT1G57765, AT1G57775, AT1G57777, AT1G57780, AT1G57790, AT1G57840, AT1G57850, AT1G57860, AT1G58007, AT1G58025, AT1G58037,
AT1G58055, AT1G58070, AT1G58090, AT1G58110, AT1G58235, AT1G58242, AT1G58248, AT1G58265, AT1G58320, AT1G58400, AT1G58420, AT1G58460, AT1G58590, AT1G59453, AT1G59535, AT1G59550, AT1G59630, AT1G59660, AT1G59710, AT1G59722, AT1G59740, AT1G59780, AT1G59790, AT1G59885, AT1G60010,
AT1G60060, AT1G60070, AT1G60095, AT1G60110, AT1G60120, AT1G60160, AT1G60230, AT1G60310, AT1G60520, AT1G60590, AT1G60610, AT1G60640, AT1G60670, AT1G60783, AT1G60820, AT1G60890, AT1G60900, AT1G60990, AT1G60995, AT1G61080, AT1G61090, AT1G61095, AT1G61097, AT1G61105, AT1G61160,
AT1G61170, AT1G61180, AT1G61230, AT1G61240, AT1G61255, AT1G61260, AT1G61300, AT1G61320, AT1G61350, AT1G61353, AT1G61360, AT1G61370, AT1G61390, AT1G61420, AT1G61550, AT1G61600, AT1G61620, AT1G61650, AT1G61660, AT1G61667, AT1G61730, AT1G61740, AT1G61750, AT1G61760, AT1G61795,
AT1G61840, AT1G61890, AT1G61910, AT1G61920, AT1G61980, AT1G62030, AT1G62045, AT1G62050, AT1G62070, AT1G62095, AT1G62120, AT1G62170, AT1G62210, AT1G62250, AT1G62270, AT1G62290, AT1G62301, AT1G62305, AT1G62310, AT1G62320, AT1G62370, AT1G62420, AT1G62421, AT1G62480, AT1G62490,
AT1G62500, AT1G62520, AT1G62550, AT1G62660, AT1G62766, AT1G62790, AT1G62863, AT1G62870, AT1G62880, AT1G63010, AT1G63060, AT1G63080, AT1G63100, AT1G63170, AT1G63200, AT1G63206, AT1G63220, AT1G63290, AT1G63295, AT1G63300, AT1G63410, AT1G63420, AT1G63430, AT1G63470, AT1G63480,
AT1G63490, AT1G63520, AT1G63580, AT1G63720, AT1G63730, AT1G63740, AT1G63750, AT1G63810, AT1G63820, AT1G63850, AT1G63855, AT1G63870, AT1G63950, AT1G63960, AT1G64050, AT1G64100, AT1G64140, AT1G64142, AT1G64180, AT1G64235, AT1G64290, AT1G64330, AT1G64355, AT1G64385, AT1G64450,
AT1G64470, AT1G64510, AT1G64540, AT1G64610, AT1G64620, AT1G64625, AT1G64700, AT1G64730, AT1G64760, AT1G64830, AT1G64850, AT1G64870, AT1G64890, AT1G64920, AT1G65010, AT1G65020, AT1G65032, AT1G65050, AT1G65150, AT1G65220, AT1G65240, AT1G65270, AT1G65342, AT1G65481, AT1G65690,
AT1G65720, AT1G65750, AT1G65780, AT1G65810, AT1G65830, AT1G65850, AT1G65920, AT1G65940, AT1G66020, AT1G66060, AT1G66100, AT1G66210, AT1G66235, AT1G66250, AT1G66290, AT1G66310, AT1G66345, AT1G66360, AT1G66450, AT1G66460, AT1G66480, AT1G66510, AT1G66650, AT1G66720, AT1G66760,
AT1G66852, AT1G66855, AT1G66860, AT1G66870, AT1G66900, AT1G67050, AT1G67060, AT1G67105, AT1G67120, AT1G67150, AT1G67160, AT1G67190, AT1G67240, AT1G67270, AT1G67310, AT1G67328, AT1G67340, AT1G67350, AT1G67365, AT1G67480, AT1G67530, AT1G67580, AT1G67590, AT1G67623, AT1G67645,
AT1G67660, AT1G67700, AT1G67720, AT1G67800, AT1G67820, AT1G67865, AT1G67880, AT1G67910, AT1G67950, AT1G68040, AT1G68140, AT1G68160, AT1G68220, AT1G68230, AT1G68238, AT1G68250, AT1G68330, AT1G68340, AT1G68350, AT1G68390, AT1G68400, AT1G68430, AT1G68470, AT1G68490, AT1G68500,
AT1G68552, AT1G68568, AT1G68620, AT1G68670, AT1G68710, AT1G68810, AT1G68820, AT1G68905, AT1G68920, AT1G68970, AT1G69030, AT1G69080, AT1G69100, AT1G69110, AT1G69140, AT1G69160, AT1G69170, AT1G69190, AT1G69250, AT1G69252, AT1G69280, AT1G69300, AT1G69360, AT1G69420, AT1G69430,
AT1G69526, AT1G69570, AT1G69572, AT1G69580, AT1G69610, AT1G69760, AT1G69790, AT1G69825, AT1G69840, AT1G69860, AT1G69900, AT1G69910, AT1G69950, AT1G69990, AT1G70010, AT1G70020, AT1G70030, AT1G70040, AT1G70080, AT1G70100, AT1G70110, AT1G70120, AT1G70130, AT1G70150, AT1G70200,
AT1G70220, AT1G70250, AT1G70280, AT1G70360, AT1G70380, AT1G70390, AT1G70400, AT1G70420, AT1G70470, AT1G70505, AT1G70518, AT1G70550, AT1G70581, AT1G70640, AT1G70740, AT1G70750, AT1G70780, AT1G70782, AT1G70790, AT1G70810, AT1G70900, AT1G70944, AT1G70960, AT1G70970, AT1G70990,
AT1G71020, AT1G71070, AT1G71110, AT1G71360, AT1G71410, AT1G71420, AT1G71680, AT1G71690, AT1G71695, AT1G71700, AT1G71710, AT1G71760, AT1G71828, AT1G71866, AT1G71870, AT1G71900, AT1G71950, AT1G72010, AT1G72070, AT1G72120, AT1G72140, AT1G72141, AT1G72190, AT1G72200, AT1G72210,
AT1G72220, AT1G72240, AT1G72270, AT1G72416, AT1G72490, AT1G72500, AT1G72510, AT1G72540, AT1G72570, AT1G72580, AT1G72600, AT1G72690, AT1G72720, AT1G72800, AT1G72810, AT1G72870, AT1G72880, AT1G72890, AT1G72960, AT1G73020, AT1G73066, AT1G73110, AT1G73130, AT1G73200, AT1G73380,
AT1G73390, AT1G73430, AT1G73440, AT1G73490, AT1G73530, AT1G73580, AT1G73600, AT1G73630, AT1G73660, AT1G73760, AT1G73770, AT1G73820, AT1G73850, AT1G73890, AT1G73950, AT1G74010, AT1G74130, AT1G74140, AT1G74150, AT1G74205, AT1G74240, AT1G74320, AT1G74410, AT1G74440, AT1G74458,
AT1G74510, AT1G74630, AT1G74680, AT1G74730, AT1G74750, AT1G74790, AT1G74840, AT1G74860, AT1G74875, AT1G74940, AT1G75000, AT1G75060, AT1G75230, AT1G75295, AT1G75388, AT1G75394, AT1G75400, AT1G75460, AT1G75480, AT1G75490, AT1G75510, AT1G75530, AT1G75570, AT1G75580, AT1G75600,
AT1G75610, AT1G75620, AT1G75710, AT1G75730, AT1G75760, AT1G75800, AT1G75810, AT1G75860, AT1G75880, AT1G75890, AT1G75900, AT1G75920, AT1G75980, AT1G76070, AT1G76110, AT1G76140, AT1G76190, AT1G76240, AT1G76250, AT1G76270, AT1G76280, AT1G76350, AT1G76360, AT1G76400, AT1G76405,
AT1G76440, AT1G76460, AT1G76580, AT1G76590, AT1G76600, AT1G76610, AT1G76620, AT1G76660, AT1G76700, AT1G76770, AT1G76780, AT1G76800, AT1G76870, AT1G76880, AT1G76892, AT1G76910, AT1G76940, AT1G76954, AT1G76994, AT1G77020, AT1G77040, AT1G77060, AT1G77090, AT1G77145, AT1G77150,
AT1G77280, AT1G77290, AT1G77310, AT1G77400, AT1G77405, AT1G77460, AT1G77480, AT1G77500, AT1G77525, AT1G77540, AT1G77580, AT1G77610, AT1G77640, AT1G77655, AT1G77660, AT1G77670, AT1G77680, AT1G77682, AT1G77746, AT1G77750, AT1G77765, AT1G77830, AT1G77840, AT1G77855, AT1G77885,
AT1G77890, AT1G77910, AT1G77930, AT1G77992, AT1G78010, AT1G78060, AT1G78095, AT1G78110, AT1G78140, AT1G78170, AT1G78180, AT1G78200, AT1G78250, AT1G78265, AT1G78450, AT1G78480, AT1G78500, AT1G78520, AT1G78720, AT1G78810, AT1G78820, AT1G78860, AT1G78865, AT1G78890, AT1G79020,
AT1G79030, AT1G79060, AT1G79070, AT1G79120, AT1G79240, AT1G79420, AT1G79470, AT1G79480, AT1G79510, AT1G79520, AT1G79570, AT1G79630, AT1G79640, AT1G79720, AT1G79740, AT1G79780, AT1G79970, AT1G79980, AT1G80000, AT1G80020, AT1G80030, AT1G80060, AT1G80120, AT1G80200, AT1G80220,
AT1G80360, AT1G80440, AT1G80450, AT1G80510, AT1G80520, AT1G80610, AT1G80620, AT1G80640, AT1G80690, AT1G80810, AT1G80831, AT1G80870, AT1G80940, AT1G80970, AT2G01008, AT2G01023, AT2G01060, AT2G01130, AT2G01210, AT2G01240, AT2G01275, AT2G01410, AT2G01460, AT2G01480, AT2G01560,
AT2G01630, AT2G01680, AT2G01710, AT2G01810, AT2G01818, AT2G01900, AT2G01913, AT2G01970, AT2G01990, AT2G02050, AT2G02060, AT2G02061, AT2G02170, AT2G02190, AT2G02205, AT2G02210, AT2G02410, AT2G02430, AT2G02440, AT2G02490, AT2G02498, AT2G02520, AT2G02600, AT2G02610, AT2G02620,
AT2G02630, AT2G02640, AT2G02650, AT2G02690, AT2G02795, AT2G02830, AT2G02835, AT2G02870, AT2G02880, AT2G03010, AT2G03080, AT2G03100, AT2G03110, AT2G03180, AT2G03240, AT2G03250, AT2G03300, AT2G03360, AT2G03420, AT2G03470, AT2G03490, AT2G03500, AT2G03560, AT2G03570, AT2G03580,
AT2G03630, AT2G03650, AT2G03700, AT2G03740, AT2G03750, AT2G03770, AT2G03790, AT2G03810, AT2G03822, AT2G03930, AT2G03931, AT2G03932, AT2G03933, AT2G03936, AT2G03937, AT2G03955, AT2G03958, AT2G03972, AT2G03990, AT2G04020, AT2G04036, AT2G04037, AT2G04043, AT2G04047, AT2G04050,
AT2G04060, AT2G04070, AT2G04090, AT2G04100, AT2G04110, AT2G04115, AT2G04210, AT2G04250, AT2G04280, AT2G04290, AT2G04305, AT2G04360, AT2G04480, AT2G04580, AT2G04650, AT2G04675, AT2G04700, AT2G04710, AT2G04730, AT2G04740, AT2G04770, AT2G04795, AT2G04820, AT2G04870, AT2G04925,
AT2G04930, AT2G05025, AT2G05030, AT2G05050, AT2G05110, AT2G05150, AT2G05200, AT2G05230, AT2G05240, AT2G05250, AT2G05260, AT2G05270, AT2G05294, AT2G05300, AT2G05340, AT2G05360, AT2G05390, AT2G05420, AT2G05441, AT2G05530, AT2G05540, AT2G05560, AT2G05570, AT2G05580, AT2G05590,
AT2G05600, AT2G05632, AT2G05645, AT2G05750, AT2G05760, AT2G05786, AT2G05803, AT2G05812, AT2G05830, AT2G05845, AT2G05910, AT2G05914, AT2G05920, AT2G05950, AT2G05970, AT2G05985, AT2G06020, AT2G06090, AT2G06095, AT2G06140, AT2G06280, AT2G06390, AT2G06410, AT2G06420, AT2G06500,
AT2G06562, AT2G06660, AT2G06750, AT2G06760, AT2G06770, AT2G06820, AT2G06822, AT2G06830, AT2G06845, AT2G06930, AT2G06980, AT2G06985, AT2G07042, AT2G07070, AT2G07090, AT2G07150, AT2G07160, AT2G07170, AT2G07212, AT2G07240, AT2G07270, AT2G07300, AT2G07310, AT2G07360, AT2G07420,
AT2G07470, AT2G07510, AT2G07520, AT2G07521, AT2G07530, AT2G07580, AT2G07600, AT2G07687, AT2G07700, AT2G07716, AT2G07791, AT2G07811, AT2G08986, AT2G09860, AT2G09890, AT2G09900, AT2G09960, AT2G10020, AT2G10160, AT2G10253, AT2G10265, AT2G10300, AT2G10405, AT2G10420, AT2G10430,
AT2G10450, AT2G10520, AT2G10537, AT2G10550, AT2G10555, AT2G10590, AT2G10605, AT2G10608, AT2G10614, AT2G10620, AT2G10735, AT2G10802, AT2G10830, AT2G10850, AT2G10910, AT2G10940, AT2G10960, AT2G10965, AT2G10970, AT2G10975, AT2G10990, AT2G11005, AT2G11030, AT2G11040, AT2G11135,
AT2G11150, AT2G11165, AT2G11200, AT2G11220, AT2G11320, AT2G11330, AT2G11350, AT2G11410, AT2G11450, AT2G11462, AT2G11522, AT2G11600, AT2G11620, AT2G11630, AT2G11820, AT2G11870, AT2G11880, AT2G12083, AT2G12320, AT2G12325, AT2G12330, AT2G12408, AT2G12410, AT2G12450, AT2G12510,
AT2G12557, AT2G12640, AT2G12646, AT2G12760, AT2G12770, AT2G12870, AT2G12910, AT2G12945, AT2G13110, AT2G13115, AT2G13116, AT2G13146, AT2G13170, AT2G13175, AT2G13190, AT2G13280, AT2G13295, AT2G13300, AT2G13335, AT2G13350, AT2G13363, AT2G13380, AT2G13410, AT2G13450, AT2G13460,
AT2G13463, AT2G13469, AT2G13547, AT2G13580, AT2G13590, AT2G13630, AT2G13690, AT2G13706, AT2G13720, AT2G13730, AT2G13750, AT2G13760, AT2G13840, AT2G13851, AT2G13900, AT2G13975, AT2G13990, AT2G14045, AT2G14060, AT2G14070, AT2G14110, AT2G14160, AT2G14180, AT2G14190, AT2G14200,
AT2G14206, AT2G14270, AT2G14280, AT2G14290, AT2G14420, AT2G14440, AT2G14450, AT2G14500, AT2G14510, AT2G14550, AT2G14600, AT2G14605, AT2G14630, AT2G14690, AT2G14692, AT2G14700, AT2G14730, AT2G14760, AT2G14830, AT2G14835, AT2G14840, AT2G14843, AT2G14860, AT2G14900, AT2G14910,
AT2G14950, AT2G15010, AT2G15017, AT2G15020, AT2G15025, AT2G15100, AT2G15150, AT2G15160, AT2G15170, AT2G15240, AT2G15250, AT2G15270, AT2G15320, AT2G15345, AT2G15360, AT2G15410, AT2G15420, AT2G15440, AT2G15500, AT2G15590, AT2G15600, AT2G15710, AT2G15720, AT2G15730, AT2G15740,
AT2G15750, AT2G15800, AT2G15830, AT2G15840, AT2G16000, AT2G16005, AT2G16015, AT2G16018, AT2G16019, AT2G16110, AT2G16180, AT2G16200, AT2G16220, AT2G16250, AT2G16270, AT2G16290, AT2G16340, AT2G16380, AT2G16385, AT2G16405, AT2G16450, AT2G16460, AT2G16530, AT2G16535, AT2G16560

Transcription factor: OBP3 (AT3G55370)
